multidimensional cell growth
Arabidopsis thaliana, Gene Ontology annotations

The process in which a cell irreversibly increases in size in two or three [spatial] dimensions or along two or three axes.

Identifier: GO:0009825
Synonyms: cell growth in three dimensions
Parent terms: is a cell growth
Child terms with annotated genes: cell wall modification involved in multidimensional cell growth (12)
Aspect: biological process
Evidence codes: IBA biological aspect of ancestor; IGI genetic interaction; IMP mutant phenotype

Genes annotated directly (33):
- AT1G50930 (Serine/Threonine-kinase): involved in, IMP PMID:24567189; IBA
- MYB41 (myb domain protein 41): acts upstream of or within, IMP PMID:17971045
- TFL2 (uncharacterized protein): acts upstream of or within, IMP PMID:9611176
- tny (Integrase-type DNA-binding superfamily protein): acts upstream of or within, IMP PMID:8624440 | involved in, IBA
- NAP (NAC-like, activated by AP3/PI): acts upstream of or within, IMP PMID:9489703
- CRK: acts upstream of or within, IMP PMID:12783786
- PLDEPSILON (phospholipase D alpha 4): acts upstream of or within, IMP PMID:19143999
- ERH3 (P-loop containing nucleoside triphosphate hydrolases superfamily protein): acts upstream of or within, IMP PMID:11169190
- ARP2 (actin related protein 2): acts upstream of or within, IMP PMID:12837952
- SMT2 (sterol methyltransferase 2): acts upstream of or within, IMP PMID:11029701
- CESA6 (cellulose synthase 6): acts upstream of or within, IMP PMID:16627697
- ESE2 (Integrase-type DNA-binding superfamily protein): involved in, IBA
- SPI (BEACH-DOMAIN HOMOLOG A1): acts upstream of or within, IMP PMID:12690443
- DIS1 (Actin-like ATPase superfamily protein): acts upstream of or within, IMP PMID:15012260
- COB (COBRA-like extracellular glycosyl-phosphatidyl inositol-anchored protein family): acts upstream of or within, IMP PMID:11331607
- DA1 (DA1): acts upstream of or within, IMP PMID:36161927
- TINY2 (Integrase-type DNA-binding superfamily protein): involved in, IBA
- ARL (ARGOS-like protein): acts upstream of or within, IMP PMID:16824178
- GRL (transcription activator): acts upstream of or within, IMP PMID:12690443
- AT5G54790 (CTD small phosphatase-like protein): involved in, IMP PMID:24567189; IBA
- BIN2 (Protein kinase superfamily protein): acts upstream of or within, IMP PMID:11820813
- FZR2 (FIZZY-related 2): acts upstream of or within, IMP PMID:19074624
- AT3G20557 (uncharacterized protein): involved in, IMP PMID:24567189; IBA
- WVD2 (TPX2 (targeting protein for Xklp2) protein family): acts upstream of or within, IMP PMID:12586874
- LCB1 (long-chain base1): acts upstream of or within, IMP PMID:17194770
- AT1G74360 (Leucine-rich repeat protein kinase family protein): acts upstream of or within, IMP PMID:29213277
- SOS5 (Fasciclin-like arabinogalactan family protein): acts upstream of or within, IMP PMID:12509519 | involved in, IBA
- POM1 (Chitinase family protein): acts upstream of or within, IMP PMID:7743935; IMP PMID:9165126
- TRN1: acts upstream of or within, IMP PMID:8674420
- SCD1 (stomatal cytokinesis defective / SCD1 protein (SCD1)): acts upstream of or within, IMP PMID:12874123
- AHP1 (histidine-containing phosphotransmitter 1): acts upstream of or within, IGI with AHP5, AHP4, AHP2, AHP3 PMID:20363773
- AT3G48860 (coiled-coil protein): involved in, IMP PMID:24179130
- FAS1 (chromatin assembly factor-1 (FASCIATA1) (FAS1)): acts upstream of or within, IMP PMID:17021044

Further genes annotated to more specific terms (12):
- AT1G48100 (Pectin lyase-like superfamily protein)
- PG2 (polygalacturonase 2)
- XTH33 (xyloglucan:xyloglucosyl transferase 33)
- EXPA2 (expansin A2)
- AT3G12977 (NAC (No Apical Meristem) domain transcriptional regulator superfamily protein)
- GH9B1 (glycosyl hydrolase 9B1)
- EXPA1 (expansin A1)
- PMR6 (Pectin lyase-like superfamily protein)
- KOB1 (elongation defective 1 protein / ELD1 protein)
- NAC025 (NAC domain containing protein 25)
- JP630 (BURP domain-containing protein)
- GASA6 (Gibberellin-regulated family protein)
